Organism: Homo sapiens
Source: Enrichr library Rummagene kinases
Set type: gene sets mined from supplementary tables of open-access papers
Resource: https://rummagene.com/

Genes (69):
NAT2, CDSN, NCAM2, YRDC, ZFAND1, COL1A1, COL4A5, SPEF1, GALNT10, CDC25A, SLC25A32, REPS2, HSPA4L, HSP90AB3P, MUC1, IMPA1, TSPAN15, SLC25A13, CFB, ASNS, LRRC17, GP2, CRAT, NEK11, PRPSAP1,
SLC28A1, PTDSS1, TMC5, LRP8, EMC2, MAP3K1, MAST1, CFAP44, COL3A1, ABAT, RHBDF2, PTPRT, COL1A2, ARHGAP11A, LRRC31, SEPTIN8, BBOF1, SETD6, HSP90AB1, MAD2L1, ATP7B, NAT1, GOLM1, DNAI7, CEBPG,
F7, HTATIP2, ZMYND10, WBP1L, PVR, ME2, CROT, EFCAB11, TGFB3, SMYD3, SIDT1, PPP1R3C, SH3BGRL, CFAP20, TBC1D2, EVL, USP36, SEC14L2, ZBTB18

Set: PMC4609150-13073 2015 228 MOESM2 ESM.xlsx-PIK3CA-Gene PIK3CA
Study: PMC4609150
